Relations of Homo sapiens YLPM1 in curated interaction databases, through Pathway Commons

YLPM1 interacts with AATF (BioGRID) [PMID 31363146]; ACE2 (BioGRID) [PMID 36057605]; ACER3 (BioGRID) [PMID 33961781]; ACTC1 (BioGRID) [PMID 30890647]; AIF1 (BioGRID) [PMID 33961781]; ANKRD50 (BioGRID) [PMID 33961781]; APBB1 (BioGRID) [PMID 16055720]; AR (IntAct/BioGRID) [PMID 33640491, 35785414]; ARHGAP12 (BioGRID) [PMID 33961781]; ARMC8 (BioGRID) [PMID 33961781]; ATF1 (BioGRID) [PMID 35271311]; ATG16L1 (BioGRID) [PMID 30196744]; AURKA (BioGRID) [PMID 32989298]; B9D2 (IntAct/BioGRID) [PMID 26638075]; BMI1 (IntAct/BioGRID) [PMID 24457600, 34316702]; BMP1 (IntAct/HPRD) [PMID 16169070]; BRD4 (BioGRID) [PMID 32416067, 35987950]; CACNA1A (IntAct/BioGRID) [PMID 21078624]; CCNF (BioGRID) [PMID 36114006]; CDC5L (IntAct/BioGRID) [PMID 20467437]; CELA2A (BioGRID) [PMID 33961781]; CELF1 (BioGRID) [PMID 29395067]; CEP135 (IntAct) [PMID 35709258]; CFTR (IntAct) [PMID 36012204]; CHD3 (BioGRID) [PMID 28977666].
YLPM1 interacts with CHD4 (BioGRID) [PMID 28977666]; CHGB (IntAct/BioGRID/HPRD) [PMID 16169070]; CPSF6 (BioGRID) [PMID 35271311]; CUL3 (IntAct/BioGRID) [PMID 21145461]; DAB2 (BioGRID) [PMID 22323290]; DCAF15 (BioGRID) [PMID 31452512]; DDX17 (BioGRID) [PMID 26344197]; DDX21 (BioGRID) [PMID 35271311]; DHX40 (BioGRID) [PMID 34079125]; DHX8 (BioGRID) [PMID 34079125]; DROSHA (BioGRID) [PMID 24778252]; DTX2 (BioGRID) [PMID 35198878]; ECI2 (IntAct) [PMID 29426014]; EIF4G1 (IntAct/BioGRID) [PMID 30021884]; ELAVL1 (BioGRID) [PMID 29395067]; EP300 (BioGRID) [PMID 33742100]; FOXA1 (BioGRID) [PMID 27926873]; FUBP3 (BioGRID) [PMID 29395067]; FUS (BioGRID) [PMID 35271311]; GABARAPL1 (IntAct) [PMID 20562859]; GATA4 (BioGRID) [PMID 35182466]; GRB2 (BioGRID) [PMID 21988832]; H4C1 (BioGRID) [PMID 30804502]; H4C11 (BioGRID) [PMID 30804502]; H4C12 (BioGRID) [PMID 30804502].
YLPM1 interacts with H4C13 (BioGRID) [PMID 30804502]; H4C14 (BioGRID) [PMID 30804502]; H4C15 (BioGRID) [PMID 30804502]; H4C16 (BioGRID) [PMID 30804502]; H4C2 (BioGRID) [PMID 30804502]; H4C3 (BioGRID) [PMID 30804502]; H4C4 (BioGRID) [PMID 30804502]; H4C5 (BioGRID) [PMID 30804502]; H4C6 (BioGRID) [PMID 30804502]; H4C8 (BioGRID) [PMID 30804502]; H4C9 (BioGRID) [PMID 30804502]; HAPSTR1 (BioGRID) [PMID 33660365]; HDAC11 (IntAct/BioGRID) [PMID 23752268]; HDLBP (BioGRID) [PMID 36244648]; HEY1 (BioGRID) [PMID 27129302]; HNRNPA1 (IntAct/BioGRID) [PMID 26496610, 34079125]; HNRNPD (BioGRID) [PMID 35271311]; HNRNPH1 (BioGRID) [PMID 35271311]; HSPA8 (BioGRID) [PMID 32687490]; IL26 (BioGRID) [PMID 33961781]; ILF3 (BioGRID) [PMID 35271311]; ITSN2 (BioGRID) [PMID 22558309]; KDF1 (BioGRID) [PMID 32239614]; KHDRBS1 (BioGRID) [PMID 27609421]; KHSRP (BioGRID) [PMID 27609421].
YLPM1 interacts with KIF14 (BioGRID) [PMID 31586073]; KIF20A (BioGRID) [PMID 31586073]; KPNA1 (BioGRID) [PMID 33961781]; LGR4 (BioGRID) [PMID 24639526]; MAGEE1 (IntAct/BioGRID) [PMID 28514442, 33961781]; MALL (BioGRID) [PMID 33961781]; MAP1LC3A (IntAct) [PMID 20562859]; MAP1LC3B (IntAct) [PMID 20562859]; MAPKAPK2 (BioGRID) [PMID 33961781]; MATR3 (IntAct/BioGRID) [PMID 26496610, 27609421]; MKI67 (IntAct/BioGRID) [PMID 26949251]; MLH1 (BioGRID) [PMID 17148452]; MYC (BioGRID) [PMID 36424410]; NAA40 (BioGRID) [PMID 33916271]; NAGK (IntAct/BioGRID) [PMID 28514442, 33961781]; NBEAL2 (IntAct) [PMID 29187380]; NCK2 (IntAct/BioGRID) [PMID 28514442, 33961781]; NONO (BioGRID) [PMID 21988832, 27609421]; NUP35 (BioGRID) [PMID 32344865]; NUPR1 (BioGRID) [PMID 32780723]; NXF1 (BioGRID) [PMID 29395067]; OBSL1 (BioGRID) [PMID 24711643]; ODF2 (IntAct) [PMID 35709258]; OR8B8 (BioGRID) [PMID 33961781]; P4HA1 (BioGRID) [PMID 33961781].
YLPM1 interacts with P4HA3 (IntAct/BioGRID) [PMID 28514442, 33961781]; PCGF1 (IntAct/BioGRID) [PMID 27505670]; PLEKHA4 (BioGRID) [PMID 31091453]; PPP1CA (BIND/IntAct/BioGRID/HPRD) [PMID 15231748, 22321011, 26186194, 27880917, 28330616, 28514442 and 1 more]; PPP1CB (IntAct/BioGRID) [PMID 26496610, 27880917, 28330616]; PPP1CC (IntAct/BioGRID) [PMID 21382349, 23080069, 24366813, 26186194, 26496610, 27880917 and 3 more]; PPP1R3A (BioGRID) [PMID 24366813]; PRKN (BioGRID) [PMID 35256949, 35987950]; PRMT1 (IntAct/BioGRID/HPRD) [PMID 16169070]; PRMT2 (IntAct) [PMID 35914814]; PRPF40A (BIND/BioGRID/HPRD) [PMID 15231748, 16055720]; PSPC1 (BioGRID) [PMID 27609421, 35271311]; RAF1 (BioGRID) [PMID 36244648]; RB1 (IntAct) [PMID 34591642]; RB1CC1 (BioGRID) [PMID 20562859]; RBM14 (BioGRID) [PMID 35271311]; RBM3 (BioGRID) [PMID 35271311]; RBM39 (BioGRID) [PMID 35271311]; RBM42 (BioGRID) [PMID 35271311]; RBM8A (BioGRID) [PMID 35271311]; RBMX (BioGRID) [PMID 35271311]; RHBDD1 (BioGRID) [PMID 31177093]; RIGI (BioGRID) [PMID 32513696]; RINT1 (BioGRID) [PMID 22939629]; RNF113A (BioGRID) [PMID 35819319].
YLPM1 interacts with SAA1 (BioGRID) [PMID 33961781]; SF3A1 (BioGRID) [PMID 35271311]; SFPQ (BioGRID) [PMID 27609421, 35271311]; SIRT6 (BioGRID) [PMID 34244565]; SIRT7 (BioGRID) [PMID 22586326]; SMARCC1 (BioGRID) [PMID 26344197]; SMARCC2 (BioGRID) [PMID 26344197]; SMG7 (BioGRID) [PMID 29395067]; SNRPA (BioGRID) [PMID 35271311]; SNRPB (BioGRID) [PMID 35271311]; SNRPC (BioGRID) [PMID 35271311]; SNRPF (BioGRID) [PMID 35271311]; SOX2 (BioGRID) [PMID 34732716]; SP7 (IntAct/BioGRID) [PMID 35140242]; SPDL1 (BioGRID) [PMID 22939629]; SPG21 (BioGRID) [PMID 22939629]; SRGAP2 (IntAct/DIP/BioGRID) [PMID 19041431, 26365803]; SSRP1 (BioGRID) [PMID 35271311]; STAU1 (BioGRID) [PMID 36232890]; TIPARP (BioGRID) [PMID 35439318]; TNIP2 (IntAct/BioGRID) [PMID 27609421, 30561431]; TOP1 (BioGRID) [PMID 35271311]; TPX2 (BioGRID) [PMID 33961781]; TRIM21 (BioGRID) [PMID 32460013]; TRIM31 (BioGRID) [PMID 34650049].
YLPM1 interacts with TRIM67 (BioGRID) [PMID 36215168]; TSG101 (IntAct/BioGRID) [PMID 35044719]; UQCR11 (BioGRID) [PMID 33961781]; USP45 (IntAct/BioGRID) [PMID 19615732]; USP7 (IntAct/BioGRID) [PMID 19615732]; VIRMA (BioGRID) [PMID 29507755]; WDR48 (IntAct/BioGRID) [PMID 19615732]; WDR77 (BioGRID) [PMID 28977470]; WWOX (BioGRID) [PMID 24550385]; WWP2 (BioGRID) [PMID 33961781]; XRCC6 (BioGRID) [PMID 30585729]; XRN2 (BioGRID) [PMID 29395067]; ZFC3H1 (BioGRID) [PMID 33961781]; ZNF24 (BioGRID) [PMID 33961781]; ZRANB1 (BioGRID) [PMID 35944360].